# protein localization to cell cortex

Organism: Dictyostelium discoideum
Source: Gene Ontology annotations
Aspect: biological process
Evidence codes: IDA direct assay; IEA electronic annotation; IGI genetic interaction; IMP mutant phenotype

A process in which a protein is transported to, or maintained in, the cell cortex.

Genes annotated directly (13):
- abnC (hypothetical protein): acts upstream of or within, IGI with abnA (has input hspc300) PMID:38405988
- DDB_G0271812 (hypothetical protein): involved in, IMP (has input wasA) PMID:37010470
- dscA-1 (discoidin I, A chain): acts upstream of or within, IMP (has input ctxA) PMID:36165849
- abnB (hypothetical protein): acts upstream of or within, IGI with abnA (has input hspc300) PMID:38405988
- racE (Rho GTPase): acts upstream of or within, IMP (has input dct; has input corA) PMID:10953006; IMP (has input fttB) PMID:20951045
- mekA (MAP kinase kinase): involved in, IDA (has input erkA; part of cellular response to cAMP) PMID:12062087
- abnA (hypothetical protein): acts upstream of or within, IGI with UniProtKB:Q55DU1 (has input hspc300) PMID:38405988
- gxcM (DH domain-containing protein): acts upstream of or within, IDA (has input DDB_G0271812) PMID:37010470
- dscA-2 (discoidin I, A chain): acts upstream of or within, IMP (has input ctxA) PMID:36165849
- pdeE (beta-lactamase domain-containing protein): acts upstream of or within, IGI with pdeD (has input mhcA) PMID:12198158 | involved in, IEA
- rasG (Ras GTPase): acts upstream of or within, IMP (has input cadA) PMID:16622066
- vasP (vasodilator-stimulated phosphoprotein): acts upstream of or within, IMP (has input myoI) PMID:34042588
- pdeD (beta-lactamase domain-containing protein): acts upstream of or within, IGI with pdeE (has input mhcA) PMID:12198158 | involved in, IEA

Identifier: GO:0072697
Synonyms: protein localisation to cell cortex
Parent terms: is a protein localization to cell periphery
